GO term: positive regulation of TRAIL-activated apoptotic signaling pathway
Species: Homo sapiens
Database: Gene Ontology annotations
Description: Any process that activates or increases the frequency, rate or extent of TRAIL-activated apoptotic signaling pathway.
Identifier: GO:1903984
Synonyms: positive regulation of TRAIL-activated extrinsic apoptotic signaling pathway; positive regulation of TRAIL-induced apoptotic signaling pathway; positive regulation of tumor necrosis factor-related apoptosis-inducing ligand apoptotic signaling pathway; up regulation of TRAIL-activated apoptotic signaling pathway; up regulation of TRAIL-activated extrinsic apoptotic signaling pathway; up regulation of TRAIL-induced apoptotic signaling pathway
Parent terms: is a positive regulation of extrinsic apoptotic signaling pathway via death domain receptors; is a regulation of TRAIL-activated apoptotic signaling pathway
Regulates: positively regulates TRAIL-activated apoptotic signaling pathway
Aspect: biological process
Evidence codes: IMP mutant phenotype

Genes annotated directly (1):
- ATF3 (activating transcription factor 3): involved in, IMP PMID:24939851
